mitochondrial DNA depletion syndrome-21
Danio rerio, Alliance of Genome Resources disease annotations

A mitochondrial DNA depletion syndrome that is characterized by ptosis, ophthalmoparesis, and myopathic limb weakness, as well as variable hepatopathy and altered T-lymphocyte profiles and that has material basis in homozygous or compound heterozygous mutation in the GUK1 gene, which encodes guanylate kinase-1, on chromosome 1q42.

Identifier: DOID:0051029
Synonyms: MTDPS21
Parent terms: is a mitochondrial DNA depletion syndrome
Evidence codes: IEA electronic annotation

Associated genes (2):
- guk1b (guanylate kinase 1b): implicated via orthology, IEA based on GUK1 (Hsa)
- guk1a (guanylate kinase 1a): implicated via orthology, IEA based on GUK1 (Hsa)
